Organism: Sus scrofa
Source: Gene Ontology annotations
Aspect: biological process
Evidence codes: IBA biological aspect of ancestor; IEA electronic annotation

Genes annotated directly (2):
- IDH2: involved in, IBA
- IDH1: involved in, IBA

Genes annotated directly: involved in, IEA (4):
NOCT FMO2 ME1 PC

Further genes annotated to more specific terms (21):
ALDH1L2, G6PD, NADK2, PRPS2, NUDT12, NUDT17, A0A287B063, NNT, H6PD, RPE, PRPS1, ACO1, ALDH1L1, PGLS, NMNAT2, NADK, PGD, TALDO1, RPIA, RBKS, SHPK

GO term: NADP+ metabolic process
The chemical reactions and pathways involving nicotinamide adenine dinucleotide phosphate (NADP+), a coenzyme that interconverts with its reduced form, NADPH, in many redox and biosynthetic reactions.
Identifier: GO:0006739
Synonyms: NADP (oxidized) metabolic process; NADP (oxidized) metabolism; NADP (reduced) metabolic process; NADP (reduced) metabolism; NADP metabolic process; NADP metabolism
Parent terms: is a purine nucleotide metabolic process; is a nicotinamide nucleotide metabolic process
Child terms with annotated genes: NADPH regeneration (16); NADP+ biosynthetic process (3); NADP+ catabolic process (2)
